# diphthamide deficiency syndrome

Organism: Drosophila melanogaster
Source: Alliance of Genome Resources disease annotations
Evidence codes: IEA electronic annotation

An inherited metabolic disorder characterized by global developmental delay, short stature, dysmorphic craniofacial features, and sparse hair that has material basis in deficient diphthamidylation of the eukaryotic translation Elongation Factor 2 protein (gene: EEF2).

Associated genes (2):
- Dph1 (Diphthamide biosynthesis 1): implicated via orthology, IEA based on DPH1 (Sce)
- Dph2 (Diphthamide biosynthesis 2): implicated via orthology, IEA based on DPH2 (Sce)

Further genes annotated to more specific terms (1):
Dph5

Identifier: DOID:0070476
Synonyms: craniofacial dysplasia-short stature-ectodermal anomalies-intellectual disability syndrome; DEDSSH; developmental delay with short stature, dysmorphic facial features, and sparse hair
Parent terms: is a autosomal recessive disease; is a hypotrichosis; is a Dwarfism; is a Developmental Disabilities; is a amino acid metabolic disorder
Child terms with annotated genes: diphthamide deficiency syndrome 1 (1); diphthamide deficiency syndrome 2 (1); neurodevelopmental disorder with short stature, prominent forehead, and feeding difficulties (1)
